positive regulation of ovulation
Rattus norvegicus, Gene Ontology annotations

Any process that activates or increases the frequency, rate or extent of ovulation, the release of a mature ovum/oocyte from an ovary.

Identifier: GO:0060279
Parent terms: is a positive regulation of multicellular organismal process; is a regulation of ovulation; is a positive regulation of reproductive process
Regulates: positively regulates ovulation
Aspect: biological process
Evidence codes: IEA electronic annotation; ISO sequence orthology; ISS sequence or structural similarity

Genes annotated directly (2):
- Inhba (inhibin subunit beta A): involved in, ISS; IEA; ISO
- Inhbb (inhibin subunit beta B): involved in, ISS; IEA; ISO
